Organism: Danio rerio
Source: Alliance of Genome Resources curated wild-type expression
Aspect: zebrafish anatomy

Genes expressed here (1):
- gad1b (glutamate decarboxylase 1b): (Adult, RNA in situ) PMID:19673006

Structure: paracommissural nucleus
Diencephalic nucleus that is part of the synencephalon and is located adjacent to the caudal commissure. From Neuroanatomy of the Zebrafish Brain.
Identifier: ZFA:0000404
Parent terms: is a diencephalic nucleus; part of synencephalon
